Organism: Drosophila melanogaster
Source: Gene Ontology annotations
Aspect: biological process
Evidence codes: IMP mutant phenotype

Genes annotated directly (2):
- CaMKII (Calcium/calmodulin-dependent protein kinase II): acts upstream of positive effect, IMP PMID:30110323
- FMRFaR (FMRFamide Receptor): acts upstream of positive effect, IMP PMID:30110323

GO term: positive regulation of synaptic transmission, dopaminergic
Any process that activates, maintains or increases the frequency, rate or extent of dopaminergic synaptic transmission, the process of communication from a neuron to another neuron across a synapse using the neurotransmitter dopamine.
Identifier: GO:0032226
Synonyms: up regulation of synaptic transmission, dopaminergic; up-regulation of synaptic transmission, dopaminergic; upregulation of synaptic transmission, dopaminergic
Parent terms: is a regulation of synaptic transmission, dopaminergic; is a positive regulation of synaptic transmission
Regulates: positively regulates synaptic transmission, dopaminergic
